# rostral parvocellular preoptic nucleus

Organism: Danio rerio
Source: ZFIN single-gene phenotypes, by affected structure or process
Aspect: zebrafish anatomy

Diencephalic nucleus that is part of the preoptic area and is the anterior continuation of the caudal parvocellular preoptic nucleus and is ventral to the telencephalon. From Neuroanatomy of the Zebrafish Brain.

Genes whose perturbation gives this phenotype (2):
- cdnf (cerebral dopamine neurotrophic factor): (decreased amount) cdnf<hki3/hki3> ZDB-PUB-200708-23
- kiss2 (kisspeptin 2): (absent) kiss2<tlv10/tlv10> ZDB-PUB-200530-14

Identifier: ZFA:0000426
Synonyms: anterior parvocellular preoptic nucleus; rostral parvocellular preoptic nuclei
Parent terms: is a parvocellular preoptic nucleus; part of preoptic area
